Gene set: 15661559-Table3
Species: Homo sapiens
Database: Harmonizome dataset GeneSigDB Published Gene Signatures
Study: PMID:15661559
Link: http://genesigdb.org/genesigdb/signaturedetail.jsp?signatureId=15661559-Table3
Set type: PubMedID
Association: gene-PubMedID associations by PubMedID of publication reporting gene signature
Measurement: association by data aggregation

Genes (68):
- ACTA2 (actin alpha 2, smooth muscle)
- ACTG1 (actin gamma 1)
- ACTN2 (actinin alpha 2)
- ADM (adrenomedullin)
- AGT (angiotensinogen)
- AKAP12 (A-kinase anchoring protein 12)
- AKR1C1 (aldo-keto reductase family 1 member C1)
- AKT2 (AKT serine/threonine kinase 2)
- ANKRD1 (ankyrin repeat domain 1)
- ARHGDIB (Rho GDP dissociation inhibitor beta)
- ATP6V0C (ATPase H+ transporting V0 subunit c)
- BCAM (basal cell adhesion molecule (Lutheran blood group))
- BHLHE40 (basic helix-loop-helix family member e40)
- CAD (carbamoyl-phosphate synthetase 2, aspartate transcarbamylase, and dihydroorotase)
- CALR (calreticulin)
- CBLB (Cbl proto-oncogene B)
- CDH13 (cadherin 13)
- CITED2 (Cbp/p300 interacting transactivator with ED-rich tail 2)
- CNTN2 (contactin 2)
- COL3A1 (collagen type III alpha 1 chain)
- COL4A2 (collagen type IV alpha 2 chain)
- CRIP2 (cysteine rich protein 2)
- CSF2RA (colony stimulating factor 2 receptor subunit alpha)
- CSNK2A1 (casein kinase 2 alpha 1)
- DLC1 (DLC1 Rho GTPase activating protein)
- DNAJB1 (DnaJ heat shock protein family (Hsp40) member B1)
- DUT (deoxyuridine triphosphatase)
- EIF4A1 (eukaryotic translation initiation factor 4A1)
- FSTL1 (follistatin like 1)
- GABRA5 (gamma-aminobutyric acid type A receptor subunit alpha5)
- GDI1 (GDP dissociation inhibitor 1)
- GLUL (glutamate-ammonia ligase)
- GPI (glucose-6-phosphate isomerase)
- HDLBP (high density lipoprotein binding protein)
- HLA-B (major histocompatibility complex, class I, B)
- HSP90B1 (heat shock protein 90 beta family member 1)
- HSPA5 (heat shock protein family A (Hsp70) member 5)
- IFI6 (interferon alpha inducible protein 6)
- IFIT1 (interferon induced protein with tetratricopeptide repeats 1)
- IGFBP7 (insulin like growth factor binding protein 7)
- IMPDH1 (inosine monophosphate dehydrogenase 1)
- LOXL1 (lysyl oxidase like 1)
- MAML3 (mastermind like transcriptional coactivator 3)
- MARS1 (methionyl-tRNA synthetase 1)
- MIF (macrophage migration inhibitory factor)
- NID1 (nidogen 1)
- NOTCH3 (notch receptor 3)
- PDIA4 (protein disulfide isomerase family A member 4)
- PKN1 (protein kinase N1)
- PLPP3 (phospholipid phosphatase 3)
- PLXNB2 (plexin B2)
- PRNP (prion protein (Kanno blood group))
- PSMF1 (proteasome inhibitor subunit 1)
- PTTG1IP (PTTG1 interacting protein)
- PYCR1 (pyrroline-5-carboxylate reductase 1)
- RAD51C (RAD51 paralog C)
- RND3 (Rho family GTPase 3)
- RUSC2 (RUN and SH3 domain containing 2)
- SIRPA (signal regulatory protein alpha)
- SLC16A3 (solute carrier family 16 member 3)
- SLC1A5 (solute carrier family 1 member 5)
- SLC3A2 (solute carrier family 3 member 2)
- SLC7A5 (solute carrier family 7 member 5)
- TJP2 (tight junction protein 2)
- TPM1 (tropomyosin 1)
- VBP1 (VHL binding protein 1)
- YWHAQ (tyrosine 3-monooxygenase/tryptophan 5-monooxygenase activation protein theta)
- ZNF24 (zinc finger protein 24)
